graves' disease
Homo sapiens, Harmonizome dataset GAD Gene-Disease Associations

An autoimmune disease of endocrine system that involves production of excessive amount of thyroid hormones, located_in thyroid gland. (Human Disease Ontology, DOID_12361)

Set type: disease
Association: gene-disease associations curated from genetic association studies
Measurement: genetic association by data aggregation from genome-wide association and other genetic association studies

Genes (18):
CD40, CTLA4, CXCL8, HLA-DQA1, HLA-DQB1, HLA-DRB1, ICAM1, IFNG, IL13, IL4, IRF1, LTA, PTPN22, SCGB3A2, TAP1, TAP2, TNF, TSHR
